Phenotype: Long toe
Species: Homo sapiens
Database: Human Phenotype Ontology gene annotations
Description: Toes that appear disproportionately long compared to the foot.
Identifier: HP:0010511
Synonyms: Increased length of toes; Long toes
Parent terms: is a Abnormal toe morphology
Child terms with annotated genes: Long hallux (22)

Genes with this phenotype in their diseases (30):
- B4GALT7 (beta-1,4-galactosyltransferase 7): B4GALT7-related spondylodysplastic Ehlers-Danlos syndrome (ORPHA:75496, very frequent); Ehlers-Danlos syndrome, spondylodysplastic type, 1 (OMIM:130070)
- BORCS8 (BLOC-1 related complex subunit 8): neurodegeneration, infantile-onset, with optic atrophy and brain abnormalities (OMIM:620987, 1/4)
- CNKSR2 (connector enhancer of kinase suppressor of Ras 2): intellectual developmental disorder, X-linked, syndromic, Houge type (OMIM:301008, 1/1)
- COL12A1 (collagen type XII alpha 1 chain): Ullrich congenital muscular dystrophy (ORPHA:75840, frequent)
- COL6A1 (collagen type VI alpha 1 chain): Ullrich congenital muscular dystrophy (ORPHA:75840, frequent)
- COL6A2 (collagen type VI alpha 2 chain): Ullrich congenital muscular dystrophy (ORPHA:75840, frequent)
- COL6A3 (collagen type VI alpha 3 chain): Ullrich congenital muscular dystrophy (ORPHA:75840, frequent)
- CPT2 (carnitine palmitoyltransferase 2): carnitine palmitoyl transferase II deficiency, neonatal form (OMIM:608836)
- DLK1 (delta like non-canonical Notch ligand 1): Kagami-Ogata syndrome due to maternal 14q32.2 microdeletion (ORPHA:254528, occasional)
- FBN1 (fibrillin 1): Neonatal Marfan syndrome (ORPHA:284979, very frequent)
- GATAD2B (GATA zinc finger domain containing 2B): severe intellectual disability-poor language-strabismus-grimacing face-long fingers syndrome (OMIM:615074); Severe intellectual disability-poor language-strabismus-grimacing face-long fingers syndrome (ORPHA:363686, occasional)
- IPO8 (importin 8): VISS syndrome (OMIM:619472, 1/7)
- IRX5 (iroquois homeobox 5): craniofacial dysplasia - osteopenia syndrome (OMIM:611174, 2/5)
- KMT5B (lysine methyltransferase 5B): intellectual developmental disorder, autosomal dominant 51 (OMIM:617788, 1/7)
- LARS1 (leucyl-tRNA synthetase 1): infantile liver failure syndrome 1 (OMIM:615438, occasional)
- MEG3 (maternally expressed 3): Kagami-Ogata syndrome due to maternal 14q32.2 microdeletion (ORPHA:254528, occasional)
- MOCS3 (molybdenum cofactor synthesis 3): Molybdenum cofactor deficiency, type B2 (OMIM:621373, 1/1)
- NPR3 (natriuretic peptide receptor 3): Boudin-Mortier syndrome (OMIM:619543, 1/4)
- NSDHL (NAD(P) dependent 3-beta-hydroxysteroid dehydrogenase NSDHL): CK syndrome (ORPHA:251383, very frequent)
- PAPPA2 (pappalysin 2): Short stature, Dauber-Argente type (OMIM:619489, 2/5)
- PHF8 (PHD finger protein 8): intellectual developmental disorder, X-linked, syndromic, Siderius type (OMIM:300263)
- POLR3A (RNA polymerase III subunit A): Wiedemann-Rautenstrauch syndrome (OMIM:264090); Wiedemann-Rautenstrauch syndrome (ORPHA:3455, frequent)
- PUF60 (poly(U) binding splicing factor 60): 8q24.3 microdeletion syndrome (ORPHA:508488, occasional)
- RTL1 (retrotransposon Gag like 1): Kagami-Ogata syndrome due to maternal 14q32.2 microdeletion (ORPHA:254528, occasional)
- SMARCA2 (SWI/SNF related BAF chromatin remodeling complex subunit ATPase 2): intellectual disability-sparse hair-brachydactyly syndrome (OMIM:601358, 1/3)
- SMS (spermine synthase): X-linked intellectual disability, Snyder type (ORPHA:3063, frequent)
- TBX4 (T-box transcription factor 4): 17q23.1q23.2 microdeletion syndrome (ORPHA:261279, very frequent)
- TMEM94 (transmembrane protein 94): intellectual developmental disorder with cardiac defects and dysmorphic facies (OMIM:618316, 2/10)
- XYLT2 (xylosyltransferase 2): spondylo-ocular syndrome (OMIM:605822)
- ZEB2 (zinc finger E-box binding homeobox 2): Mowat-Wilson syndrome due to monosomy 2q22 (ORPHA:261537, occasional); Mowat-Wilson syndrome due to a ZEB2 point mutation (ORPHA:261552, occasional)

Further genes annotated to more specific terms (19):
DPM1 FAM20C FIBP FLI1 GNAI1 GNE KAT6B KCNH1 KCNN3 KMT2A NKX3-2 NPR2 POLR3GL PRKAR1A PTH1R SCARF2 SOX5 TRAF7 ZNF668
